ZC3H8 (Homo sapiens): relations recorded in curated interaction databases

ZC3H8 interacts with ABT1 (BioGRID) [PMID 33961781]; C1orf174 (BioGRID) [PMID 35831314]; C8orf33 (IntAct/BioGRID) [PMID 26186194, 28514442, 33961781]; CASP8 (IntAct) [PMID 34591642]; CRLF3 (BioGRID) [PMID 35831314]; CSNK2A1 (IntAct/BioGRID) [PMID 22113938]; CUL3 (BioGRID) [PMID 35563538]; DDX21 (BioGRID) [PMID 33961781]; DHX40 (BioGRID) [PMID 35831314]; E4F1 (IntAct/BioGRID) [PMID 28514442, 33961781]; ELP2 (BioGRID) [PMID 35831314]; FGF17 (BioGRID) [PMID 33961781]; FGF8 (IntAct/BioGRID) [PMID 28514442, 33961781]; FZR1 (BioGRID) [PMID 33306668]; H1-1 (IntAct/BioGRID) [PMID 26186194, 28514442, 33961781]; H1-4 (BioGRID) [PMID 33961781]; H1-6 (IntAct/BioGRID) [PMID 28514442, 33961781]; H2AB2 (BioGRID) [PMID 33961781]; H2AB3 (BioGRID) [PMID 33961781]; H2AC11 (BioGRID) [PMID 33961781]; H2AC13 (BioGRID) [PMID 33961781]; H2AC15 (BioGRID) [PMID 33961781]; H2AC16 (BioGRID) [PMID 33961781]; H2AC17 (BioGRID) [PMID 33961781]; H2AC4 (BioGRID) [PMID 33961781].
ZC3H8 interacts with H2AC8 (BioGRID) [PMID 33961781]; H3-4 (IntAct/BioGRID) [PMID 30021884]; H4C1 (BioGRID) [PMID 30804502]; H4C11 (BioGRID) [PMID 30804502]; H4C12 (BioGRID) [PMID 30804502]; H4C13 (BioGRID) [PMID 30804502]; H4C14 (BioGRID) [PMID 30804502]; H4C15 (BioGRID) [PMID 30804502]; H4C16 (BioGRID) [PMID 30804502]; H4C2 (BioGRID) [PMID 30804502]; H4C3 (BioGRID) [PMID 30804502]; H4C4 (BioGRID) [PMID 30804502]; H4C5 (BioGRID) [PMID 30804502]; H4C6 (BioGRID) [PMID 30804502]; H4C8 (BioGRID) [PMID 30804502]; H4C9 (BioGRID) [PMID 30804502]; HNRNPL (BioGRID) [PMID 28611215]; KRR1 (BioGRID) [PMID 33961781]; KRT31 (BioGRID) [PMID 34133714]; LARP7 (IntAct/BioGRID) [PMID 26186194, 26725010, 28514442, 29845934, 33961781]; LIN28A (BioGRID) [PMID 33961781]; LIN28B (BioGRID) [PMID 33961781]; LYAR (BioGRID) [PMID 33961781]; MACROH2A2 (IntAct/BioGRID) [PMID 28514442]; MAFB (BioGRID) [PMID 31822558].
ZC3H8 interacts with MAGEB2 (BioGRID) [PMID 33961781]; MYC (BioGRID) [PMID 35013218, 36424410]; MYCN (BioGRID) [PMID 35013218]; NCBP2 (IntAct) [PMID 26382858]; NLRP3 (IntAct/BioGRID) [PMID 26496610]; PRR3 (BioGRID) [PMID 33961781]; PTBP1 (BioGRID) [PMID 34133714]; RBMS2 (BioGRID) [PMID 33961781]; RECQL4 (BioGRID) [PMID 29229926]; REXO4 (BioGRID) [PMID 33961781]; RPL17 (BioGRID) [PMID 33961781]; RPL23A (BioGRID) [PMID 33961781]; RPL26 (BioGRID) [PMID 33961781]; RPL26L1 (IntAct/BioGRID) [PMID 26186194, 28514442, 33961781]; RPL31 (BioGRID) [PMID 33961781]; RPL35 (BioGRID) [PMID 33961781]; RPL7 (IntAct/BioGRID) [PMID 28514442]; RPS10 (BioGRID) [PMID 33961781]; RPS16 (BioGRID) [PMID 33961781]; RPS19 (BioGRID) [PMID 33961781]; RPS2 (BioGRID) [PMID 33961781]; RPS3 (BioGRID) [PMID 33961781]; RPS8 (IntAct/BioGRID) [PMID 26186194, 28514442]; RPS9 (BioGRID) [PMID 33961781]; RPSA (BioGRID) [PMID 33961781].
ZC3H8 interacts with RSL1D1 (BioGRID) [PMID 33961781]; SF3B2 (BioGRID) [PMID 26186194]; SLC16A11 (IntAct) [PMID 28666119]; SNRNP70 (BioGRID) [PMID 29802200]; SRSF1 (BioGRID) [PMID 33961781]; SRSF5 (BioGRID) [PMID 33961781]; SRSF6 (BioGRID) [PMID 33961781]; SYNCRIP (IntAct/BioGRID) [PMID 28514442]; THUMPD1 (IntAct/BioGRID) [PMID 26186194, 28514442, 33961781]; TUBA8 (IntAct/BioGRID) [PMID 26186194, 28514442, 33961781]; UBE4B (BioGRID) [PMID 35831314]; YBX1 (BioGRID) [PMID 33961781]; YBX2 (BioGRID) [PMID 33961781]; ZC3H3 (IntAct/BioGRID) [PMID 26186194, 28514442]; ZCRB1 (IntAct/BioGRID) [PMID 26186194, 28514442, 33961781]; ZNF346 (BioGRID) [PMID 33961781]; ZNF574 (BioGRID) [PMID 33961781]; ZNF653 (BioGRID) [PMID 33961781]; ZRANB1 (BioGRID) [PMID 35944360].
ZC3H8 is in a complex with ELL (IntAct) [PMID 14681455, 23932780, 25575120, 32102997]; ELL2 (IntAct) [PMID 14681455, 23932780, 25575120, 32102997]; ELL3 (IntAct) [PMID 14681455, 23932780, 25575120, 32102997]; ICE1 (IntAct) [PMID 14681455, 23932780, 25575120, 32102997]; ICE2 (IntAct) [PMID 14681455, 23932780, 25575120, 32102997].